Organism: Homo sapiens
Source: Harmonizome dataset HMDB Metabolites of Enzymes
Set type: metabolite
Association: protein-metabolite associations by manual literature curation
Measurement: association by literature curation

Genes (34):
- MTTP (microsomal triglyceride transfer protein)
- PNLIPRP2 (pancreatic lipase related protein 2 (gene/pseudogene))
- LIPE (lipase E, hormone sensitive type)
- APOB (apolipoprotein B)
- P4HB (prolyl 4-hydroxylase subunit beta)
- CPT2 (carnitine palmitoyltransferase 2)
- PNPLA3 (patatin like domain 3, 1-acylglycerol-3-phosphate O-acyltransferase)
- CPT1A (carnitine palmitoyltransferase 1A)
- MGLL (monoglyceride lipase)
- APOE (apolipoprotein E)
- APOA5 (apolipoprotein A5)
- LIPF (lipase F, gastric type)
- PNLIP (pancreatic lipase)
- PNLIPRP1 (pancreatic lipase related protein 1)
- MOGAT1 (monoacylglycerol O-acyltransferase 1)
- DGAT1 (diacylglycerol O-acyltransferase 1)
- APOC3 (apolipoprotein C3)
- CETP (cholesteryl ester transfer protein)
- LIPG (lipase G, endothelial type)
- SLC27A1 (solute carrier family 27 member 1)
- CPT1B (carnitine palmitoyltransferase 1B)
- PNPLA4 (patatin like domain 4, phospholipase and triacylglycerol lipase)
- APOA1 (apolipoprotein A1)
- CEL (carboxyl ester lipase)
- LPL (lipoprotein lipase)
- MOGAT2 (monoacylglycerol O-acyltransferase 2)
- LIPC (lipase C, hepatic type)
- CES1 (carboxylesterase 1)
- LIPA (lipase A, lysosomal acid type)
- APOA4 (apolipoprotein A4)
- PLB1 (phospholipase B1)
- MOGAT3 (monoacylglycerol O-acyltransferase 3)
- DGAT2 (diacylglycerol O-acyltransferase 2)
- CD36 (CD36 molecule (CD36 blood group))

Gene set: TG(18:1(9Z)/18:2(9Z,12Z)/18:3(9Z,12Z,15Z))
Link: http://www.hmdb.ca/metabolites/HMDB50014
